Organism: Gallus gallus
Source: Gene Ontology annotations
Aspect: biological process
Evidence codes: IBA biological aspect of ancestor; IEA electronic annotation; ISS sequence or structural similarity

Genes annotated directly (6):
- CDH2 (cadherin 2): involved in, ISS; IEA
- VIM (vimentin): involved in, IEA; ISS
- ISLR (immunoglobulin superfamily containing leucine rich repeat): involved in, IBA
- ZFYVE27 (zinc finger FYVE-type containing 27): involved in, IBA; ISS
- ISLR2 (immunoglobulin superfamily containing leucine rich repeat 2): involved in, IBA
- NTN1 (netrin 1): involved in, ISS

Genes annotated directly: involved in, IEA (7):
GOLGA4, JUP, MAP3K13, POU4F2, SEMA7A, TRPV2, TWF2

Further genes annotated to more specific terms (2):
BMPR2 DSCAM

GO term: positive regulation of axon extension
Any process that activates or increases the frequency, rate or extent of axon extension.
Identifier: GO:0045773
Synonyms: up regulation of axon extension; up-regulation of axon extension; upregulation of axon extension
Parent terms: is a positive regulation of cell growth; is a regulation of axon extension; is a positive regulation of developmental growth; is a positive regulation of axonogenesis
Regulates: positively regulates axon extension
Child terms with annotated genes: positive regulation of axon extension involved in axon guidance (2)
